Organism: Mus musculus
Source: miEAA, GO Annotations indirect mature

microRNAs (16):
- mmu-miR-1199-5p
- mmu-miR-297b-3p
- mmu-miR-329-3p
- mmu-miR-362-3p
- mmu-miR-466a-3p
- mmu-miR-466d-3p
- mmu-miR-466e-3p
- mmu-miR-466f-3p
- mmu-miR-466g
- mmu-miR-466i-3p
- mmu-miR-466m-3p
- mmu-miR-466o-3p
- mmu-miR-467f
- mmu-miR-467g
- mmu-miR-669f-3p
- mmu-miR-760-5p

microRNA set: regulation of ribonuclease activity (GO:0060700)
